Organism: Homo sapiens
Source: Enrichr library DepMap WG CRISPR Screens Broad CellLines 2019
Set type: genes whose CRISPR knockout reduces the fitness of a cancer cell line
Resource: https://depmap.org/

Genes (343):
CCP110, ZCWPW2, MEMO1, TNS3, H2AJ, STAMBP, SAMD4A, CBLN1, TADA1, KAT2A, PARN, CIROZ, CTC1, PCNP, DDX19B, TAF3, MEAK7, FASN, TRMT1, ATP5PF, SYNCRIP, ARHGEF5, TAF5L, PIAS1, SLC30A9,
SGPL1, TBP, WRAP53, CIP2A, ACAD9, NDUFB3, CYP4F11, MRPL46, CCNP, ANKRD17, NDUFC2, ABCB10, ESPN, DCPS, COXFA4, MRM2, NSMCE4A, ERCC1, MRPL44, RASD2, MRPL24, TM2D1, TAF4, RARRES2, CYB5R4,
GON4L, CHST4, NAGLU, PCGF3, TRIT1, PRCC, DDRGK1, TJP1, PGP, RPL13A, CARS2, NDUFV2, KIF18B, BRD9, RDH10, MZF1, EIF4H, DDX28, TYMS, CTBP2, RFFL, DNM1, LIN52, RAD1, CHTF18,
KRTAP15-1, GJC1, MCRS1, NFATC2IP, OGDH, TEPSIN, DHX38, NDUFAF1, PGLS, OGFOD1, DNAAF5, UCN, TRNAU1AP, TFAP2C, HCN2, USP6, SREK1, BTAF1, TUBB2A, POLR1G, TYW1B, ARHGEF7, H2BC5, WDR48, NDUFA10,
SMARCC1, PDCL, DPF2, C3orf38, SREBF1, SSH1, TAMALIN, SETD1B, MSL1, RPUSD4, CENPP, EBI3, TAF6L, H4C12, EIF3J, KRTAP10-8, RPUSD3, NDUFC1, SCRT1, BOD1L1, TMEM64, ADAR, NIPAL2, MAD2L1BP, MTG1,
PSAT1, ACTR5, VPS36, TADA2B, BRD2, PTCD1, CDYL, MICALL1, COX18, ZNF425, SMARCD1, MRPL58, NDUFS1, PPHLN1, SFR1, MDM2, WARS2, KRTAP10-1, ASNS, LCE1E, ZFTRAF1, ACD, P2RX4, CPAMD8, OR8A1,
POLE3, WBP4, ZNF100, EXT2, SMARCA4, TFPT, DDA1, TAF12, LARP1, MRPS30, REXO2, EP300, NGRN, SYT15, ACSL3, EAF1, IBA57, KLHL3, SLC2A1, SNAI2, TIMMDC1, FAAP100, C8orf88, ZGRF1, ALG8,
CYFIP1, CCDC137, GSDMD, E2F3, RAD54L, CCDC74B, NXT1, RNASEH2A, ATXN7L3, ZNF335, PEF1, DPF1, LRRC15, UBIAD1, KMT2B, NUP58, LRWD1, GTF2F1, UBE2O, UQCC2, NDUFS8, MTERF4, HS6ST1, COQ7, BCL9L,
SET, DNMT1, GPI, DIPK1A, FOXL2, ETNPPL, RMND1, MBD3L2, TMEM190, TSC22D2, POLG, PPME1, MTRFR, MEX3A, SLC35E2A, CASTOR3P, GTF2IRD2, PIGS, KRT17, COX11, SPRING1, RAD51B, NFKB2, XRCC1, PDE12,
IPPK, RAB4A, ATP23, PSME2, NPIPB5, LST1, MYSM1, MCAT, RRAGA, BICD2, CD27, EXOC3L1, ELMO2, SUPT20H, DNAJB6, SGPP1, DOLPP1, GALNTL6, MRPL37, NDUFS3, GTF3C3, PXN, EXOC2, SIVA1, CDK12,
DPPA3, PCDHA4, ARF1, ZNF521, MRPL51, ILK, MAN1A2, CSDE1, ALG12, KIF2C, GLRX3, PRODH, RING1, TSSK3, MRPL23, COA6, HOXA6, PIGV, C8orf33, UBE2C, AHCYL1, TRUB2, GSK3A, TOMM70, WDR54,
MRM3, NOA1, TSNARE1, MT2A, UXS1, NDUFB9, ITGAV, ZSWIM8, GRINA, CNTNAP1, PTPRU, HCRTR1, FAM219A, CTNNB1, TIPRL, GATB, SPAG5, INO80B, RNASEH2B, IGSF3, BORCS5, NSUN4, NDUFAF7, CTDSPL2, WWTR1,
CYLD, TMEM242, PDCL3, CCDC12, PDCD6IP, FSAF1, TREML2, TRMT6, TRMT10C, GSK3B, ZNF862, H2BC10, OXSM, RANBP3, EXT1, BRSK2, PALB2, MEN1, ARMC5, COX10, CS, DARS2, BRPF1, MYCBP, RNF103,
MIMS1, MAFK, FOXRED1, MOK, PEX1, MTRNR2L9, NSD1, CENPF, STN1, MED25, SMAGP, SOX15, EED, MRPS2, MRPL1, PDGFRA, VPS16, FOXM1

Set: SYO-1
